Phenotype: lethality at weaning, incomplete penetrance
Species: Mus musculus
Database: Mouse Genome Informatics, Mammalian Phenotype annotations of single-gene genotypes
Description: the appearance of lower than Mendelian ratios of organisms of a given genotype due to death of some, but not all of the organisms at weaning age
Identifier: MP:0011084
Synonyms: partial lethality at weaning
Parent terms: is a lethality at weaning

Genes whose perturbation gives this phenotype (47):
- Sfn (stratifin): Sfn<Er>/Sfn<+> PMID:479550
- Sema3a (sema domain, immunoglobulin domain (Ig), short basic domain, secreted, (semaphorin) 3A): Sema3a<tm1Mcf>/Sema3a<tm1Mcf> PMID:8849723
- Zbtb20 (zinc finger and BTB domain containing 20): Zbtb20<tm1.1Wpjz>/Zbtb20<tm1.1Wpjz> PMID:19273596
- Tshr (thyroid stimulating hormone receptor): Tshr<hyt-3J>/Tshr<hyt-3J>
- Nes (nestin): Nes<tm1Dopa>/Nes<tm1Dopa> PMID:20963821
- Map3k11 (mitogen-activated protein kinase kinase kinase 11): Map3k11<m1J>/Map3k11<m1J>
- Snap91 (synaptosomal-associated protein 91): Snap91<tm1.1Tmar>/Snap91<tm1.1Tmar> PMID:26412491
- Rora (RAR-related orphan receptor alpha): Rora<tm1Mba>/Rora<tm1Mba> PMID:9520475
- Ostm1 (osteopetrosis associated transmembrane protein 1): Ostm1<om>/Ostm1<om> PMID:23160729
- Clcn3 (chloride channel, voltage-sensitive 3): Clcn3<tm1Lamb>/Clcn3<tm1Lamb> PMID:12470859
- Nemf (nuclear export mediator factor): Nemf<pdft>/Nemf<pdft> PMID:32934225
- Nfix (nuclear factor I/X): Nfix<tm1Aes>/Nfix<tm1Aes> PMID:17353270
- Kcnj6 (potassium inwardly-rectifying channel, subfamily J, member 6): Kcnj6<wv>/Kcnj6<wv>
- Kit (Kit proto-oncogene receptor tyrosine kinase): Kit<tm3Ber>/Kit<tm3Ber> PMID:15067126
- Vax1 (ventral anterior homeobox 1): Vax1<tm1Pgr>/Vax1<tm1Pgr> PMID:10601036
- hpc (hyperspiny Purkinje cell): hpc/hpc PMID:6841964
- Och (ochre): Och/Och
- Fgfr3 (fibroblast growth factor receptor 3): Fgfr3<tm1Led>/Fgfr3<tm1Led> PMID:8601314
- Sox10 (SRY (sex determining region Y)-box 10): Sox10<Dom>/Sox10<+> PMID:6512238
- Stx1a (syntaxin 1A (brain)): Stx1a<tm1Gwz>/Stx1a<tm1Gwz> PMID:18713622
- Pfkm (phosphofructokinase, muscle): Pfkm<tm1Fbos>/Pfkm<tm1Fbos> PMID:19696889
- Bckdk (branched chain ketoacid dehydrogenase kinase): Bckdk<Gt(VICT48)710Lex>/Bckdk<Gt(VICT48)710Lex> PMID:16875466
- Hcn2 (hyperpolarization-activated, cyclic nucleotide-gated K+ 2): Hcn2<trls>/Hcn2<trls>
- Hey2 (hairy/enhancer-of-split related with YRPW motif 2): Hey2<tm1Mtc>/Hey2<tm1Mtc> PMID:16242143
- cod (cerebellar outflow degeneration): cod/cod
- Dnm2 (dynamin 2): Dnm2<tm1.1Ics>/Dnm2<tm1.1Ics> PMID:20858595
- Lpin1 (lipin 1): Lpin1<fld>/Lpin1<fld> PMID:2722772
- Atp8a2 (ATPase, aminophospholipid transporter-like, class I, type 8A, member 2): Atp8a2<wl-3J>/Atp8a2<wl-3J>
- Gsx1 (GS homeobox 1): Gsx1<tm1Ssp>/Gsx1<tm1Ssp> PMID:8631293
- Hpse2 (heparanase 2): Hpse2<Gt(OST411605)Lex>/Hpse2<Gt(OST411605)Lex> PMID:25510506
- cls: cls/cls
- Htr2c (5-hydroxytryptamine (serotonin) receptor 2C): Htr2c<tm1.1Eme>/Y PMID:20394819
- Dsg3 (desmoglein 3): Dsg3<tm1Stan>/Dsg3<tm1Stan> PMID:9166409
- Ptprc (protein tyrosine phosphatase receptor type C): Ptprc<tm1Tyb>/Ptprc<tm1Tyb> PMID:10508267
- Gfus (GDP-L-fucose synthase): Gfus<tm1Jbl>/Gfus<tm1Jbl> PMID:12186857; Gfus<tm1Jbl>/Gfus<+> PMID:12186857
- Slc35c1 (solute carrier family 35, member C1): Slc35c1<tm1Cknr>/Slc35c1<tm1Cknr> PMID:17276979
- Plcb1 (phospholipase C, beta 1): Plcb1<tm1Hssh>/Plcb1<tm1Hssh> PMID:9305844
- Zfp423 (zinc finger protein 423): Zfp423<tm1.2Ngc>/Zfp423<tm1.2Ngc> PMID:16943432
- Slc9a1 (solute carrier family 9 (sodium/hydrogen exchanger), member 1): Slc9a1<tm1Smb>/Slc9a1<tm1Smb> PMID:10199808
- Asnsd1 (asparagine synthetase domain containing 1): Asnsd1<Gt(OST460318)Lex>/Asnsd1<Gt(OST460318)Lex> PMID:32638637
- Ccr10 (C-C motif chemokine receptor 10): Ccr10/Cntnap1<tm1Bhat>/Ccr10/Cntnap1<tm1Bhat> PMID:11395000
- Twsg1 (twisted gastrulation BMP signaling modulator 1): Twsg1<tm1.1Mboc>/Twsg1<tm1.1Mboc> PMID:15013800
- Fgf9 (fibroblast growth factor 9): Fgf9<Eks>/Fgf9<+> PMID:12140681
- Colq (collagen like tail subunit of asymmetric acetylcholinesterase): Colq<tm1Jrs>/Colq<tm1Jrs> PMID:10087275; Colq<tm2Jrs>/Colq<tm2Jrs> PMID:10087275
- Cntnap1 (contactin associated protein-like 1): Ccr10/Cntnap1<tm1Bhat>/Ccr10/Cntnap1<tm1Bhat> PMID:11395000; Cntnap1<tm1Bhat>/Cntnap1<tm1Bhat> PMID:16551741
- Vipr1 (vasoactive intestinal peptide receptor 1): Vipr1<tm1Msod>/Vipr1<tm1Msod> PMID:21697765
- Slc6a5 (solute carrier family 6 (neurotransmitter transporter, glycine), member 5): Slc6a5<trsl>/Slc6a5<trsl>
